Organism: Macaca mulatta
Source: Gene Ontology annotations
Aspect: biological process
Evidence codes: IBA biological aspect of ancestor; IEA electronic annotation

Genes annotated directly (1):
- NEK4 (NIMA related kinase 4): involved in, IBA

Genes annotated directly: involved in, IEA (5):
KISS1R, STK39, WNK1, WNK2, WNK3

Further genes annotated to more specific terms (121):
- DPP10 (dipeptidyl peptidase like 10)
- CEMIP (cell migration inducing hyaluronidase 1)
- DPP6 (dipeptidyl peptidase like 6)
- SCN9A (sodium voltage-gated channel alpha subunit 9)
- PDPK1 (3-phosphoinositide dependent protein kinase 1)
- SPG7 (SPG7 matrix AAA peptidase subunit, paraplegin)
- ANK2 (ankyrin 2)
- AKAP6 (A-kinase anchoring protein 6)
- JPH4 (junctophilin 4)
- GSTM4 (glutathione S-transferase mu 4)
- SESTD1 (SEC14 and spectrin domain containing 1)
- GPER1 (G protein-coupled estrogen receptor 1)
- P2RX7 (purinergic receptor P2X 7)
- TRAPPC1 (trafficking protein particle complex subunit 1)
- BPIFA1 (BPI fold containing family A member 1)
- CBARP (CACN subunit beta associated regulatory protein)
- CLIC2 (chloride intracellular channel 2)
- CALM2 (calmodulin 2)
- NEDD4L (NEDD4 like E3 ubiquitin protein ligase)
- FLNA (filamin A)
- APLNR (apelin receptor)
- P2RX4 (purinergic receptor P2X 4)
- PRNP (prion protein)
- KCNG4 (potassium voltage-gated channel modifier subfamily G member 4)
- PTPN3 (protein tyrosine phosphatase non-receptor type 3)
- FXYD5 (FXYD domain containing ion transport regulator 5)
- FKBP1A (FKBP prolyl isomerase 1A)
- DMXL2 (Dmx like 2)
- SNCA (synuclein alpha)
- FXYD4 (FXYD domain containing ion transport regulator 4)
- YWHAE (tyrosine 3-monooxygenase/tryptophan 5-monooxygenase activation protein epsilon)
- ISCU (iron-sulfur cluster assembly enzyme)
- CACNB1 (calcium voltage-gated channel auxiliary subunit beta 1)
- UBASH3B (ubiquitin associated and SH3 domain containing B)
- COMMD1 (copper metabolism domain containing 1)
- ATP1B2 (ATPase Na+/K+ transporting subunit beta 2)
- CASQ1 (calsequestrin 1)
- WWP2 (WW domain containing E3 ubiquitin protein ligase 2)
- EPO (erythropoietin)
- LOC114669762
- TRPC1 (transient receptor potential cation channel subfamily C member 1)
- F2R (coagulation factor II thrombin receptor)
- CD19 (CD19 molecule)
- MCUB (mitochondrial calcium uniporter dominant negative subunit beta)
- JPH3 (junctophilin 3)
- LACRT (lacritin)
- CACNA1D (calcium voltage-gated channel subunit alpha1 D)
- SCN5A (sodium voltage-gated channel alpha subunit 5)
- KCNE3 (potassium voltage-gated channel subfamily E regulatory subunit 3)
- SRI (sorcin)
- FXYD3 (FXYD domain containing ion transport regulator 3)
- OSR1 (odd-skipped related transcription factor 1)
- SLC31A2 (solute carrier family 31 member 2)
- RYR2 (ryanodine receptor 2)
- KCNG3 (potassium voltage-gated channel modifier subfamily G member 3)
- FXYD1 (FXYD domain containing ion transport regulator 1)
- CX3CL1 (C-X3-C motif chemokine ligand 1)
- UCP2 (uncoupling protein 2)
- GRM6 (glutamate metabotropic receptor 6)
- FKBP1B (FKBP prolyl isomerase 1B)
- CXCL11 (C-X-C motif chemokine ligand 11)
- AFG3L2 (AFG3 like matrix AAA peptidase subunit 2)
- KCNIP3 (potassium voltage-gated channel interacting protein 3)
- FXYD7 (FXYD domain containing ion transport regulator 7)
- HEPH (hephaestin)
- ATP1B1 (ATPase Na+/K+ transporting subunit beta 1)
- PCSK9 (proprotein convertase subtilisin/kexin type 9)
- FYN (FYN proto-oncogene, Src family tyrosine kinase)
- CALM3 (calmodulin 3)
- THY1 (Thy-1 cell surface antigen)
- GNB2 (G protein subunit beta 2)
- KCNH2 (potassium voltage-gated channel subfamily H member 2)
- A0A5F7ZEM1
- NPPA (natriuretic peptide A)
- CACNG6 (calcium voltage-gated channel auxiliary subunit gamma 6)
- PLCG1 (phospholipase C gamma 1)
- DRD1 (dopamine receptor D1)
- ATP1B3 (ATPase Na+/K+ transporting subunit beta 3)
- F2 (coagulation factor II, thrombin)
- A0A5F8APL3
- F2RL3 (F2R like thrombin or trypsin receptor 3)
- OXSR1 (oxidative stress responsive kinase 1)
- KCNIP4 (potassium voltage-gated channel interacting protein 4)
- PTK2B (protein tyrosine kinase 2 beta)
- KCNE5 (potassium voltage-gated channel subfamily E regulatory subunit 5)
- KCNS2 (potassium voltage-gated channel modifier subfamily S member 2)
- CASQ2 (calsequestrin 2)
- CALM1 (calmodulin 1)
- CALML3 (calmodulin like 3)
- TRPC3 (transient receptor potential cation channel subfamily C member 3)
- PML (PML nuclear body scaffold)
- F6ZX97
- DIAPH1 (diaphanous related formin 1)
- KCNQ1 (potassium voltage-gated channel subfamily Q member 1)
- KCNIP2 (potassium voltage-gated channel interacting protein 2)
- KCNAB2 (potassium voltage-gated channel subfamily A regulatory beta subunit 2)
- CXCL10 (C-X-C motif chemokine ligand 10)
- NPSR1 (neuropeptide S receptor 1)
- FHL1 (four and a half LIM domains 1)
- DLG1 (discs large MAGUK scaffold protein 1)
- MMP9 (matrix metallopeptidase 9)
- PSEN2 (presenilin 2)
- FXYD6 (FXYD domain containing ion transport regulator 6)
- WNK4 (WNK lysine deficient protein kinase 4)
- NEDD4 (NEDD4 E3 ubiquitin protein ligase)
- KCNN4 (potassium calcium-activated channel subfamily N member 4)
- MS4A1 (membrane spanning 4-domains A1)
- RANGRF (RAN guanine nucleotide release factor)
- MRPS6 (mitochondrial ribosomal protein S6)
- JPH1 (junctophilin 1)
- KCNK16 (potassium two pore domain channel subfamily K member 16)
- JPH2 (junctophilin 2)
- CACNA2D1 (calcium voltage-gated channel auxiliary subunit alpha2delta 1)
- CAPN3 (calpain 3)
- CACNG1 (calcium voltage-gated channel auxiliary subunit gamma 1)
- HAMP (hepcidin antimicrobial peptide)
- KCNIP1 (potassium voltage-gated channel interacting protein 1)
- KCNS1 (potassium voltage-gated channel modifier subfamily S member 1)
- SLC30A1 (solute carrier family 30 member 1)
- AMIGO1 (adhesion molecule with Ig like domain 1)
- CAV3 (caveolin 3)

GO term: regulation of monoatomic cation transmembrane transport
Any process that modulates the frequency, rate or extent of cation transmembrane transport.
Identifier: GO:1904062
Parent terms: is a regulation of monoatomic ion transmembrane transport
Regulates: regulates monoatomic cation transmembrane transport
Child terms with annotated genes: regulation of proton transport (1); regulation of iron ion transmembrane transport (3); regulation of zinc ion transmembrane transport (1); regulation of potassium ion transmembrane transport (39); regulation of sodium ion transmembrane transport (22); regulation of copper ion transmembrane transport (1); regulation of calcium ion transmembrane transport (66); negative regulation of cation transmembrane transport (22); positive regulation of cation transmembrane transport (50)
